E2F3 (E2F transcription factor 3)
Homo sapiens, ChEA3, ARCHS4 co-expression library

Content: the 300 genes whose expression follows the factor's most closely across public RNA-seq samples

Co-expressed genes (300):
KPNB1, RCC2, CDC25A, LMNB1, SERBP1, HNRNPAB, HNRNPU, DHFR, SMARCC1, DDX21, CHAF1A, PAICS, NUP153, ILF3, SSRP1, MCM3, ANP32A, TICRR, HNRNPD, RCC1, LARP1, NCAPG2, DAZAP1, DEK, SRSF1,
HNRNPA3, NUP205, SFPQ, FUS, TMPO, SYNCRIP, HNRNPL, HDGF, IPO7, PARP1, SP1, TRIM28, SMC1A, U2AF2, FANCI, RRP1B, NUFIP2, PRKDC, SMC4, INCENP, MCM5, E2F1, GATAD2A, MCM6, YBX1,
NAP1L1, CAD, PA2G4, CDC6, KIFC1, XPO1, DHX9, DTL, CDCA5, EXO1, MCM4, JARID2, ACTR2, TFDP1, HCFC1, HNRNPA2B1, ZNF367, KRTAP5-14P, LMNB2, NMTRS-TGA3-1, IGHD1-1, IGHD1-14, IGHD1-20, IGHD1-26, IGHD1-7,
IGHD1OR15-1A, IGHD1OR15-1B, IGHD2-21, IGHD4-11, IGHD4-17, IGHD4-23, IGHD4-4, IGHD4OR15-4A, IGHD4OR15-4B, IGHD5-12, IGHD5-18, IGHD5-24, IGHD5-5, IGHD5OR15-5A, IGHD5OR15-5B, IGHD6-13, IGHD6-19, IGHD6-25, IGHD6-6, IGHD7-27, IGHVIII-22-2, TRBD1, TRDD1, TRDD2, TRDD3,
TRIM60P10Y, MCM10, ELOCP4, MDC1, NCAPD2, IGHD3OR15-3A, IGHD3OR15-3B, CBX3, ELOCP13, MTPN, YWHAEP2, MAZ, TSPY21P, TOPBP1, MTND3P3, PABPC1, PBX2, TSPY16P, SF3A1, HNRNPA1, HASPIN, IGHD2OR15-2A, IGHD2OR15-2B, HIRA, UBTF,
EIF3A, ELOCP9, CDY8P, HNRNPUL1, H2AX, WDR82, CCNA2, NEMP1, IPO5, UBE2E1, HNRNPF, MTND3P20, TCF3, KHDRBS1, PRRC2A, G3BP1, IGF2BP1, ARHGAP11A, CBX2, RFC3, MSH6, URB2, TACC3, TRRAP, POLE,
IGF2BP3, CHD4, NUP210, SLC7A1, TPX2, SMCR8, NOLC1, NACC1, SLC16A1, TYMS, IGKV2D-36, DIAPH1, BUB1, GTF3C4, UBA2, DDX11, PCNA, BUB1B, SEPHS1, PRPF8, MYBL2, NPM1, NSD1, EEF1A1, TIMELESS,
NCAPH, ANAPC1, CRIPTOP1, MAFG, ATAD2, ACIN1, RAD23B, ZNF598, GCN1, TOP1, CPSF7, PDCD11, PRPF19, HNRNPM, LRRC59, ENTR1, EIF4G1, MSN, STK26, CHML, NCAPG, PLK4, USP9YP24, SUPT16H, GART,
MCM7, CNOT1, POLR3G, CENPO, HSPD1, RPL4, RACGAP1, ELOCP10, ELOCP34, HNRNPK, BRK1P2, NSD2, BCOR, HMGA1, PKMYT1, HMMR, MTA1, RBM12, LBR, EIF2AK1, USP7, ZBTB34, SF1, IGHVII-67-1, BLM,
RAD54L, MEPCE, JPT2, CARM1, KDM5C, B4GALT5, PPP1R8, QSOX2, NASP, NCAPD3, CENPU, CDT1, HEATR1, VARS1, SF3B3, DKC1, KIF2C, ELF4, DHX15, PPIF, TRIM25, KIF11, SNRNP200, HAUS6, TAF15,
EEF2, CCT4, QSER1, NUP62, HNRNPA0, RYBP, NOP14, NDC1, ICE1, POLD1, GLYR1, MTA2, DSCC1, VCL, NUCKS1, TMEM59, UBE2V1P7, RAB35, TCOF1, SLC6A6, ELOCP17, TARS1, NAA50, BAZ1B, PPP6R1,
TTLL12, ZIC5, RRM2, TOMM20, MDN1, LRPPRC, ALYREF, NSUN2, SPAG5, NUP50, ANP32B, MTHFD2, RBMY2UP, PTBP3, EIF3B, RAD21, UBR4, ZBED4, PABPN1, UPF1, SETD1A, KHSRP, CHEK1, FOXM1, SZRD1
